# lissencephaly 3

Organism: Homo sapiens
Source: DISEASES (Jensen lab), knowledge channel; confidence from 1 to 5

A lissencephaly characterized by brain malformations, microcephaly, developmental delay and epilepsy that has material basis in heterozygous mutation in the TUBA1A gene on chromosome 12q13.12.

Genes annotated directly (2):
- RELN (reelin): confidence 5, MedlinePlus
- TUBA1A (tubulin alpha 1a): confidence 5, MedlinePlus

Identifier: DOID:0112232
Synonyms: LIS3; LISSENCEPHALY DUE TO TUBA1A MUTATION; LISSENCEPHALY TYPE 3; TUBA1A-ASSOCIATED TUBULINOPATHY; TUBA1A-RELATED CONDITION; TUBULINOPATHY-ASSOCIATED DYSGYRIA
Parent terms: is a lissencephaly; is a autosomal dominant disease; is a intellectual disability; is a microcephaly
